# gingivitis

Organism: Xenopus tropicalis
Source: Alliance of Genome Resources disease annotations
Evidence codes: IEA electronic annotation

Inflammation of gum tissue (GINGIVA) without loss of connective tissue.

Associated genes (4):
- fmod (fibromodulin): marker via orthology, IEA based on FMOD (Hsa)
- il6 (interleukin 6): marker via orthology, IEA based on IL6 (Hsa)
- vegfa (vascular endothelial growth factor A): marker via orthology, IEA based on VEGFA (Hsa)
- vegfb (vascular endothelial growth factor B): marker via orthology, IEA based on VEGFA (Hsa)

Identifier: DOID:3087
Synonyms: acute gingivitis; chronic gingivitis; Gingivitides
Parent terms: is a gingival disease
